T cell, Central nervous system
Mus musculus, CellMarker 2.0

Cell Ontology: CL:0000084
Papers: A spatial and cellular distribution of rabies virus infection in the mouse brain revealed by fMOST and single-cell RNA sequencing. Clinical and translational medicine 2022 (PMID 35051311)
Tissue: Central nervous system
Condition: normal

Marker genes (1):
- Cd3d (CD3 antigen, delta polypeptide): experiment (PMID 35051311)
